# ICD10:C24

Organism: Homo sapiens
Source: DISEASES (Jensen lab), knowledge channel; confidence from 1 to 5

Genes annotated directly: confidence 5, MedlinePlus (34):
ROBO2, RADIL, EGFR, TERT, PEG3, BRAF, NRAS, PIK3CA, PCDHA13, KRAS, ERBB3, BRCA1, PTEN, ARID1A, SMAD4, FGFR2, IDH2, LAMA2, BRCA2, CDK6, PBRM1, IDH1, GNAS, PTPN3, TSC1,
RB1, TP53, ARAF, RNF43, BAP1, MET, NDC80, NF1, KMT2C
